Organism: Danio rerio
Source: Alliance of Genome Resources curated wild-type expression
Aspect: zebrafish anatomy

Genes expressed here (5):
- cdh5 (cadherin 5): (Hatching:Long-pec, RNA in situ) PMID:16719917
- cd248b (CD248 molecule, endosialin b): (Hatching:Long-pec, RNA in situ) PMID:31451113
- tie1 (tyrosine kinase with immunoglobulin-like and EGF-like domains 1): (Pharyngula:Prim-25, RNA in situ) PMID:12050147
- acvrl1 (activin A receptor like type 1): (Pharyngula:Prim-25, RNA in situ) PMID:12050147
- foxl2b (forkhead box L2b): (Hatching:Long-pec, RNA in situ) PMID:36341978; (Larval:Protruding-mouth, RNA in situ) PMID:36341978

Structure: optic vein
Vein that connects to the hyaloid vein that drains the eye.  External to eye.
Identifier: ZFA:0005032
Synonyms: OV
Parent terms: is a vein
